MAP kinase scaffold activity
Macaca mulatta, Gene Ontology annotations

The binding activity of a molecule that functions as a physical support for the assembly of a multiprotein mitogen-activated protein kinase (MAPK) complex. Binds multiple kinases of the MAPKKK cascade, and also upstream signaling proteins, permitting those molecules to function in a coordinated way. Bringing together multiple enzymes and their substrates enables the signal to be transduced quickly and efficiently.

Identifier: GO:0005078
Synonyms: MAP-kinase scaffold protein activity
Parent terms: is a signaling adaptor activity; is a protein complex scaffold activity
Aspect: molecular function
Evidence codes: IBA biological aspect of ancestor; IEA electronic annotation

Genes annotated directly (5):
- MAPK8IP3 (mitogen-activated protein kinase 8 interacting protein 3): enables, IEA; IBA
- AKAP13 (A-kinase anchoring protein 13): enables, IBA; IEA
- MAPK8IP2 (mitogen-activated protein kinase 8 interacting protein 2): enables, IBA; IEA
- SPAG9 (sperm associated antigen 9): enables, IBA; IEA
- MAPK8IP1 (mitogen-activated protein kinase 8 interacting protein 1): enables, IEA; IBA

Genes annotated directly: enables, IEA (4):
IQGAP1 KSR2 MAP2K1 MAP2K2
